Polycystic Ovary Syndrome
Homo sapiens, Harmonizome dataset DisGeNET Gene-Disease Associations

A complex disorder characterized by infertility, HIRSUTISM; OBESITY; and various menstrual disturbances such as OLIGOMENORRHEA; AMENORRHEA; ANOVULATION. Polycystic ovary syndrome is usually associated with bilateral enlarged ovaries studded with atretic follicles, not with cysts. The term, polycystic ovary, is misleading. (Experimental Factor Ontology, EFO_0000660)

Link: https://www.disgenet.org/browser/0/1/0/C0032460
Set type: disease
Association: gene-disease associations curated from genetic association studies
Measurement: genetic association by data aggregation from genome-wide association and other genetic association studies

Genes (904):
PCLAF, AGO2, EPHX1, TMEM18, RB1, DCTN6, YWHAZ, PSMD9, SREBF2, SRD5A2, PPT1, MC4R, LPL, GSTM1, S100A6, FLT4, ADM, NOS2, HDAC3, TH, FZD3, SMAD1, SERBP1, GCG, GNB3,
POSTN, PDE3B, EGF, CD68, FABP1, PRKD2, APPL1, PAFAH1B1, REN, ITGB3, RPL3, PPP1R3A, OR10A4, SPATA21, INSIG2, TRPV6, ROCK1, MT-CO2, MAPK8, SPZ1, DECR1, PRPF31, PRKAB1, HAMP, TP53,
IL23A, BAX, INSL5, ARHGAP23, ADRA1A, MAP1LC3B, PIK3CG, MMP1, SLC37A4, KHDRBS1, F13A1, PCSK1, AGPAT2, AQP9, FOS, ADIPOQ, CAPN5, RASL10B, INHA, HSPB1, BCL2, GP1BB, FGF21, MANEA, TSPAN31,
TGFB2, BMPR1A, ADRB3, KNG1, ADRB2, ZSWIM9, NOTCH3, PTCRA, JSRP1, SLC33A1, SGSM3, WNT4, ANGPTL8, WNT8B, ITGAX, TRIB3, ZBTB16, CYP51A1, IRS1, INSL6, ACE, NANS, DMD, AMHR2, TADA1,
IGF2, MMRN1, RHOG, NHS, PROC, FSHR, ELANE, NPPB, NCF1, TTLL9, SMAD7, SMAD2, SRD5A1, IL7, THADA, KISS1R, MECP2, SLCO6A1, TGFBR1, S100A1, CD44, VCAM1, NMNAT3, PWWP2B, CPB2,
LALBA, APOE, PTH, FGF18, IL2, DRD3, RAD54B, IL1B, GPX3, LPCAT2, RUNX2, VCAN, NPB, GABARAP, ARTN, FADS1, SGK3, NCOR1, TCFL5, CIDEC, ITGA2B, DKK1, FN1, FOXO3, COX8A,
HSD3B1, TNC, CNTROB, MTR, FLVCR1, GNAS, AKT2, KHDRBS3, MEF2A, ANGPTL2, SIRT1, CDKN1B, LPP, ADA2, IARS1, NUCB2, CGA, BMAL1, PRKAG3, ROR1, CPT2, VIP, GNAQ, HP, UBE2H,
ATF1, SERPINE1, RASA1, SCT, CYP21A2, FTMT, BMP15, IL6, FEM1A, PLEKHG5, KCNJ11, CYP1A1, FLAD1, BMP6, TNFRSF10B, ELAVL3, TAB2, SMAD3, FBXO8, ZP4, HSPB2, ENHO, CCDC91, SFRP4, DCBLD2,
LOC102724560, ELN, NQO1, HNF1A, STAT3, MAGEA11, SORCS1, IL1RN, IAPP, STK11, LARP4, PEA15, GNRHR, TOR2A, PDE8A, CDX2, ARHGEF7, MMP14, EMSY, ERBB3, CD36, HSPA5, LDLR, NGF, ADARB1,
PGR, PTGER3, EHMT1, SAP30L, GPT, TNFRSF1B, CPA1, ASPM, GHRL, SOX3, CGB5, MTOR, HIF1A, PDGFRA, ZNF410, P2RY2, PRDX4, SERPINB2, FSHB, HSD11B1, KL, CD69, CYP1B1, HAS1, SLC5A3,
SLC47A1, MUC5AC, TNF, TMED7, CCN1, MAPK7, TPM2, PRLR, GH1, AKT1, REXO1, BCAR3, SOCS3, EPO, GPR83, PLG, CAT, FBRS, MIF, PTGS2, SUOX, ADAMTS1, SLC6A2, APEX1, IL1R1,
TPM1, TOP2A, WNT2B, CBS, C1QTNF3, TPD52, UCN2, CYP2B6, MRO, TMEM151A, IGF2BP2, GSTT1, FOXP3, NR0B2, PTRH2, LHB, IGFBP1, CGB3, SLC5A11, CARMIL3, CHPT1, FADS2, PPARG, AFM, H6PD,
DDX54, RETN, RAB5B, TFAP2A, CTF1, C3, CRISP2, NOS3, RNF6, NNMT, STUB1, HSD17B2, GTF2IRD1, SHBG, NR5A1, POLD3, MPO, SMAD6, LMNA, KICS2, FBN1, JAK2, LEAP2, TEAD2, FOXO1,
MTHFR, DBH, KIF7, DNAJB1, ADIPOR2, HOXA10, AKR1C3, IL22, SERPINC1, AQP7, MFAP1, RPL37A, DSCC1, CCN2, APLN, SGTA, FABP4, CKS2, SFTPC, IMMP2L, TNFAIP3, G6PC1, PTBP2, LGR6, FEM1B,
ZMYM5, UCP2, MAP3K4, MTNR1A, C1QTNF12, PTGDR, NOTCH1, ANLN, ACVR1, SLC35G1, RPS26, WT1, TFAM, ISYNA1, CASP3, SLC2A1, ZNF430, GTF2I, INHBB, S100A7A, GCKR, TNFSF12, HMGB1, HTR2C, TIMP1,
MKRN3, RAPSN, ADRA2B, SLC22A3, LEP, YAP1, ANGPTL1, SETD2, INHBA, CCN4, AGT, ICAM1, ITGB5, CAMK2D, AGTR1, PDLIM4, IL1A, CHM, CFTR, CYBB, LRP5, PAPSS2, IL11, PON2, ANXA5,
THBS1, CCNB1, ESR1, CALCA, CBFA2T2, CLIP2, CCND2, EGFR, NLRP1, NPR2, MAPK8IP3, FGF23, FMR1, IL10, TNPO2, MAPK3, BCL2A1, AKR1C2, SOX15, TAS2R13, ZNRD2, RPS6KB1, ITK, CAP1, EGR3,
CDKN1A, SOX5, FLNA, TNFSF12-TNFSF13, TFRC, GGT1, IGFBP2, GSK3B, HSD17B4, IL18, CYP17A1, SRF, PIK3CB, RUNX3, CYP2R1, FEM1C, GC, IDE, RHPN1, AR, GCK, GATA6, PAEP, CAV1, PNPLA2,
CASP7, HSPA1A, AHSG, INSR, BBOF1, OR2AG1, LTK, DNMT1, SELENOP, NBN, GDE1, NAMPT, CRB1, NOC2L, BCL11A, MSX1, MIP, PTBP1, FGG, PDCD4, CYC1, RP2, NCOA4, RENBP, CNP,
TCF7L2, ROS1, PRKAA1, CREBBP, NFIC, SCD, WNT3A, CTNNB1, PRDX3, TMEFF2, CYP11A1, DAPK1, WNT5A, MAPRE3, RAB2A, NUP62, SFRP5, DCTN4, BCO1, ACVR2B, MDM2, TBL2, GATA4, MORN1, STC1,
SFXN1, IKZF3, RARRES2, DICER1, CSF3, PLAUR, LCT, PCSK9, PHB1, HLA-DRB1, LSM5, MAD2L1, PAX6, MTNR1B, TOP1, TCF15, ACVR2A, EREG, SLC18A2, FBN3, LPA, FCGR1A, GPX1, PLAT, MAP3K8,
AREG, TLR4, SOX9, RAC1, BEST1, PRSS55, ARHGAP30, MOK, MYBL1, PTEN, ADGRD2, HSPA9, RAD50, APRT, BDNF, HHEX, IGFBP4, FTO, SLC22A1, ATM, TTK, LGALS3, ZNF205, CBX2, S100A4,
SLC47A2, TGFB1, HLA-A, HPGDS, DHRS11, MSC, CXCL8, DCN, AMH, CD59, PLXNA2, DMRT1, TONSL, HELLS, GABRB1, HSD17B7, CRP, TM4SF4, HMOX1, PON1, PTX3, IL32, MMP2, PRKAA2, ATAD1,
HACD1, FAS, PF4, ACTA1, PTAFR, TMED7-TICAM2, COMT, GTF2H1, PKD1, ZGLP1, IFNG, CTLA4, CCHCR1, BSCL2, STK26, SERPINA12, CD24, CCK, DLG4, PTPA, ALMS1, ACTB, NR0B1, BLOC1S3, ADRA1D,
GHR, IL34, ACACA, TNRC6B, ROCK2, ADAMTS19, SULT1E1, SLPI, CCL2, SORBS1, SMAD4, PRKAR2B, TICRR, CFAP97, TACR3, NR4A1, MUC1, BMS1, FAAH, ERRFI1, F3, APOB, TAC1, SOD2, DACT3,
EPHB2, HLA-DQA1, F2, LCN2, STS, LPIN1, CXCL10, PRL, GATA1, TMEM151B, BAAT, KRR1, MMP26, DBP, HSD3B2, FGF19, PPARGC1A, AQP8, MAPK1, HMGCR, MCM2, PDPK1, LIF, FGF13, LMNB2,
APOC1, HSPB3, STAR, EDN1, GREM2, PBK, RRM2, APOA1, MELTF, TMF1, LYN, ADRA1B, GYS2, FBLN1, MAP3K15, CDC6, ESR2, PIK3R2, KITLG, WFS1, LOX, SRY, MPG, SELENBP1, CYP19A1,
NPPC, CLDN4, CAVIN1, RACGAP1, LIMK1, AGRP, VIM, TNFRSF8, AKR1C1, IRS2, JUN, PYCARD, PRDX1, LIPE, PDK1, GDF9, AKR1B1, CDH15, PPARA, ABCA1, GAB1, EDN2, GLIPR1, HRAS, MCF2L2,
DOCK1, SPP1, EPHA7, SLC30A8, THAP3, ECI1, DHCR7, ADAMTS7, IL2RA, KRT3, CCNE2, TIMP4, LHCGR, GPR3, PPP1R12C, SCNN1A, STOX1, ARID4B, TLE5, DMAP1, AVP, GREB1, IL17A, SEMA6A, DESI1,
HNF4A, TBX1, TMEM120B, RBM45, MCM7, ANTXR2, GLP1R, MC3R, TAC3, MSTN, BMPR2, NR3C1, XK, CTRL, ARHGAP9, CAPN10, MGAT5B, XRCC1, BAZ1B, TPT1, CIB1, CEP55, COPA, KRT16, SRSF10,
RBP4, DDIT3, MAPRE1, HOOK3, C1QL3, CHST3, IGFBP6, PIK3CD, HSD11B2, S100P, IRF1, GIP, SERPINF1, ATF6, PYY, AKAP8, CASR, VEGFA, CYP11B1, ISG20, NEIL2, PPARGC1B, TBC1D4, CASP9, PLIN1,
IFI27, KLK3, GSTK1, DHH, NEGR1, VDR, ATF4, ATP5F1B, RPL36A, MIOX, SNAI1, CMTR2, ALB, PNPLA3, HSPA4, HSPA1B, STON1-GTF2A1L, ERCC2, BRD2, ARID1B, POMC, FKBP4, IQCC, CYP3A7, HSD17B1,
IGF1, SLC2A4RG, ADA, PROK1, FUT7, BLK, HAS2, ENPP1, ARSD, USP34, KISS1, PPP5C, NRIP1, HSD17B6, SVEP1, NR1H3, AZGP1, FST, AGTR2, MAP3K1, S100B, MMP9, NGFR, FGF2, INSL3,
HSP90AA1, ADIPOR1, PPARD, SREBF1, SPARC, SPPL3, SET, PPP1R13B, SLC2A4, TLR2, PIK3R1, CORIN, GREM1, SQSTM1, WNT1, CIMAP1B, DNMT3B, CNR1, LIN28B, ERBB4, FLT1, CDK2, MUSK, HMGB2, PNN,
TIMP3, ABCB6, BHMT, ITLN1, RFC2, HAS3, SPTBN4, NCOA3, ADAMTS9, F5, HMMR, TICAM2, LRATD1, TOX3, PCNA, BMP4, CDKAL1, PMEL, AOPEP, CPT1A, ELMO1, NRG1, ALDH1A3, PLA2G7, FADD,
NOP53, LEPR, DRAM2, BGLAP, TAB1, LUM, ANGPTL6, TNFSF10, LIFR, NANOS3, HSD17B13, DPP4, PIK3CA, FAT1, CGB8, DENND1A, ACAN, FBXO44, HMGA2, MEP1A, GAPDH, POR, DHRS9, ZNF217, AGER,
PAPPA, ATN1, SULT2A1, INS
